calcium channel complex
Homo sapiens, miEAA, miRPathDB GO Cellular component mature

microRNAs (6):
- hsa-miR-920
- hsa-miR-3162-3p
- hsa-miR-6726-5p
- hsa-miR-5591-5p
- hsa-miR-196b-5p
- hsa-miR-4300
